# negative regulation of protein export from nucleus (GO:0046826)

Organism: Homo sapiens
Source: miEAA, GO Annotations indirect mature

microRNAs (142):
- hsa-miR-6073
- hsa-miR-4763-3p
- hsa-miR-520b-3p
- hsa-miR-203a-3p
- hsa-miR-6836-5p
- hsa-miR-4753-5p
- hsa-miR-519d-3p
- hsa-miR-302c-3p
- hsa-miR-302b-3p
- hsa-miR-940
- hsa-miR-4735-3p
- hsa-miR-4673
- hsa-miR-4524a-3p
- hsa-miR-4632-5p
- hsa-miR-6753-5p
- hsa-miR-153-5p
- hsa-miR-4760-3p
- hsa-miR-4697-3p
- hsa-miR-6806-5p
- hsa-miR-26b-5p
- hsa-miR-7847-3p
- hsa-miR-520e-3p
- hsa-miR-4323
- hsa-miR-7855-5p
- hsa-miR-32-3p
- hsa-miR-130b-5p
- hsa-miR-4707-3p
- hsa-miR-6796-3p
- hsa-miR-192-5p
- hsa-miR-6886-5p
- hsa-miR-135b-3p
- hsa-miR-1286
- hsa-miR-17-5p
- hsa-miR-373-3p
- hsa-miR-18a-5p
- hsa-miR-3934-3p
- hsa-miR-222-3p
- hsa-miR-483-3p
- hsa-miR-106b-5p
- hsa-miR-4524b-3p
- hsa-miR-302d-3p
- hsa-miR-3606-5p
- hsa-miR-218-5p
- hsa-miR-6837-5p
- hsa-miR-873-5p
- hsa-miR-520h
- hsa-miR-372-3p
- hsa-miR-4478
- hsa-miR-6851-5p
- hsa-miR-4711-5p
- hsa-miR-20a-5p
- hsa-miR-520c-3p
- hsa-miR-196b-5p
- hsa-miR-7110-3p
- hsa-miR-1245b-5p
- hsa-miR-3934-5p
- hsa-miR-6817-3p
- hsa-miR-4685-5p
- hsa-miR-627-3p
- hsa-miR-92a-3p
- hsa-miR-452-3p
- hsa-miR-6873-3p
- hsa-miR-5680
- hsa-miR-664a-3p
- hsa-miR-4436b-3p
- hsa-miR-7151-3p
- hsa-miR-4514
- hsa-miR-3142
- hsa-miR-31-5p
- hsa-miR-16-5p
- hsa-miR-18b-5p
- hsa-miR-5197-5p
- hsa-miR-520g-3p
- hsa-miR-223-3p
- hsa-miR-4267
- hsa-miR-302e
- hsa-miR-6864-3p
- hsa-miR-7854-3p
- hsa-miR-3907
- hsa-miR-4645-5p
- hsa-miR-624-3p
- hsa-miR-1238-3p
- hsa-miR-6879-5p
- hsa-miR-215-5p
- hsa-miR-1207-5p
- hsa-miR-106a-5p
- hsa-miR-526b-3p
- hsa-miR-7843-5p
- hsa-miR-302a-3p
- hsa-miR-3929
- hsa-miR-3124-3p
- hsa-miR-93-5p
- hsa-miR-610
- hsa-miR-331-3p
- hsa-miR-3672
- hsa-miR-155-3p
- hsa-miR-4438
- hsa-miR-1913
- hsa-miR-186-3p
- hsa-let-7b-5p
- hsa-miR-196a-5p
- hsa-miR-18a-3p
- hsa-miR-3158-3p
- hsa-miR-6721-5p
- hsa-miR-520d-3p
- hsa-miR-1182
- hsa-miR-150-5p
- hsa-miR-182-5p
- hsa-miR-3149
- hsa-miR-4753-3p
- hsa-miR-129-5p
- hsa-miR-670-3p
- hsa-miR-6880-5p
- hsa-miR-3689d
- hsa-miR-3674
- hsa-miR-300
- hsa-miR-500b-3p
- hsa-miR-20b-5p
- hsa-miR-3159
- hsa-miR-6501-3p
- hsa-miR-764
- hsa-miR-1301-3p
- hsa-miR-4730
- hsa-miR-324-3p
- hsa-miR-193b-3p
- hsa-miR-6802-3p
- hsa-miR-6132
- hsa-miR-6749-3p
- hsa-miR-3942-3p
- hsa-miR-6808-5p
- hsa-miR-520a-3p
- hsa-miR-6735-5p
- hsa-miR-381-3p
- hsa-miR-125a-3p
- hsa-miR-7112-3p
- hsa-miR-8055
- hsa-miR-197-3p
- hsa-miR-6893-5p
- hsa-miR-4692
- hsa-miR-1250-3p
- hsa-miR-92b-3p
- hsa-miR-493-3p
